HSPG2
Homo sapiens, miEAA, miRTarBase mature

microRNAs (24):
- hsa-miR-1972
- hsa-miR-218-5p
- hsa-miR-335-5p
- hsa-miR-346
- hsa-miR-4266
- hsa-miR-4294
- hsa-miR-4536-5p
- hsa-miR-4681
- hsa-miR-4695-5p
- hsa-miR-4716-3p
- hsa-miR-4723-5p
- hsa-miR-4727-5p
- hsa-miR-4769-3p
- hsa-miR-4779
- hsa-miR-5698
- hsa-miR-6511b-5p
- hsa-miR-663a
- hsa-miR-665
- hsa-miR-6794-5p
- hsa-miR-6811-5p
- hsa-miR-6817-5p
- hsa-miR-6870-5p
- hsa-miR-7111-5p
- hsa-miR-7154-3p
